psors1
Homo sapiens, Harmonizome dataset GeneRIF Biological Term Annotations

Set type: biological term
Association: gene-biological term associations from literature-supported statements describing functions of genes
Measurement: association by literature curation

Genes (7):
CARD14, HLA-C, LCE3B, LCE3C, POU5F1, PSORS6, TNF
